negative regulation of lipopolysaccharide-mediated signaling pathway
Gallus gallus, Gene Ontology annotations

Any process that stops, prevents, or reduces the frequency, rate or extent of signaling in response to detection of lipopolysaccharide.

Identifier: GO:0031665
Synonyms: down regulation of lipopolysaccharide-mediated signaling pathway; down-regulation of lipopolysaccharide-mediated signaling pathway; downregulation of lipopolysaccharide-mediated signaling pathway; negative regulation of lipopolysaccharide-mediated signalling pathway; negative regulation of LPS-mediated signaling pathway
Parent terms: is a negative regulation of response to biotic stimulus; is a negative regulation of signal transduction; is a regulation of lipopolysaccharide-mediated signaling pathway; is a negative regulation of response to external stimulus
Regulates: negatively regulates lipopolysaccharide-mediated signaling pathway
Child terms with annotated genes: tolerance induction to lipopolysaccharide (3)
Aspect: biological process
Evidence codes: IEA electronic annotation

Genes annotated directly: involved in, IEA (4):
- CACTIN (cactin, spliceosome C complex subunit)
- TRIB1 (tribbles pseudokinase 1)
- PTPN6 (protein tyrosine phosphatase non-receptor type 6)
- TF (transferrin (ovotransferrin))

Further genes annotated to more specific terms (3):
ACOD1, ACOD1L, TNFAIP3
